Organism: Homo sapiens
Source: Harmonizome dataset GO Biological Process Annotations 2023
Set type: biological process
Association: gene-biological process associations from curated gene annotations
Measurement: association by literature curation

Genes (20):
PPP3CA PPP3CC SLC9A1 LMCD1 AKAP6 PTBP1 PPP3R2 STIMATE CHERP TNF PPP3CB SPPL3 C10orf71 IGF1 AKAP5 PPP3R1 CIB1 CHP2 CAMTA1 LACRT

Gene set: positive regulation of calcineurin-NFAT signaling cascade
Any process that activates or increases the frequency, rate or extent of signaling via the calcineurin-NFAT signaling cascade. (Gene Ontology, GO_0070886)
Link: http://amigo.geneontology.org/amigo/term/GO_0070886
